Organism: Xenopus laevis
Source: Gene Ontology annotations
Aspect: molecular function
Evidence codes: ISS sequence or structural similarity

Genes annotated directly (1):
- evl.L (Enah/Vasp-like L homeolog): enables, ISS

GO term: profilin binding
Binding to profilin, an actin-binding protein that forms a complex with G-actin and prevents it from polymerizing to form F-actin.
Identifier: GO:0005522
Parent terms: is a protein binding
